Relations of Homo sapiens STK38L in MSigDB transcription factor motif sets, through Pathway Commons

STK38L has its expression controlled by ESRRA; FOXO4; LEF1; SOX9.